# Epithelioid hemangioendothelioma

Organism: Homo sapiens
Source: DisGeNET, curated associations
Class: Neoplastic Process

Associated genes (5):
- TFE3 (transcription factor binding to IGHM enhancer 3): score 0.40; ORPHANET; 1 papers
- CAMTA1 (calmodulin binding transcription activator 1): score 0.40; ORPHANET; 1 papers
- WWTR1 (WW domain containing transcription regulator 1): score 0.40; ORPHANET; 1 papers
- YAP1 (Yes1 associated transcriptional regulator): score 0.37; ORPHANET; 1 papers
- IFNA2 (interferon alpha 2): score 0.30; CTD; 1 papers

UMLS: C0206732
